# salivary gland disease

Organism: Homo sapiens
Source: Harmonizome dataset DISEASES Text-mining Gene-Disease Association Evidence Scores
Set type: disease
Association: gene-disease associations from automated text-mining of biomedical literature
Measurement: association by text-mining

Genes (169):
CD4, BPIFA2, CD79A, HSPG2, LTF, TRIM21, RAG1, PGRMC1, PLA2G3, AQP5, RO60, AMY1A, AMY1C, AMY1B, TNFSF13B, HSF4, LYZ, EARS2, GZMB, CRTC1, CXCL13, SIGLEC10, SPINK1, LMF1, MAML2,
HAVCR1, HAND2, IL1B, DEFB1, CCL21, MADCAM1, SH2D1A, GPIHBP1, GPI, HLA-DRB1, PSMB8, SLC39A6, TNF, TNFSF18, TRIAP1, FLOT2, ICA1, PDZD11, TRAC, SGTA, SERPINA4, CA2, PLA2G2D, VIP, BPIFA1,
FOXP3, THY1, B4GALNT2, CD68, CUL4A, PRF1, MINK1, AICDA, SLC17A5, CD80, LTB, TG, TLR3, TNC, TNFSF9, SDCBP, ICAM1, ASRGL1, CD86, POLK, LAMP3, FLOT1, FASLG, EXO1, TCN1,
LTBR, CA4, SMUG1, KITLG, ALB, PTPN2, NDUFB9, SP3, SCAI, PCNA, GLB1, AKAP13, TNFRSF1A, CD5, TGFB1, WDR11, ITGA4, TRPC3, MED12, IL10, DYNLT1, STAB2, RDH11, IFNAR1, DDB1,
CCR7, STAT2, MUC1, CYBB, CNOT2, PTPRC, TNFSF4, HLA-E, CRLF1, CARS1, SELL, TGM4, APOA5, NT5C, SLC25A16, MLXIPL, TLR8, PDCD1, IL21, APOC2, IL1A, TP53, ITGA2, MDH2, MDH1,
NOTCH1, PTGIR, KRT5, CP, CRP, KRT7, TIA1, CFP, IRF6, MIB1, LAP3, SAG, DPT, GPX5, GPX4, TIMP3, RNASEH2A, GPX1, CASR, LCK, ZNF135, CCN2, GFAP, SPP1, CD38,
RET, PRTN3, MGAM, CXCR3, PPBP, ADRA1D, TNFRSF18, IRF7, PLA2G10, AMD1, CDKN2A, CXCL11, ICAM3, ADSL, AFF2, ADIPOR2, HBA1, BCL6, ADIPOR1
